# spindle assembly

Organism: Homo sapiens
Source: Harmonizome dataset GO Biological Process Annotations 2025
Set type: biological process
Association: gene-biological process associations from curated gene annotations
Measurement: association by literature curation

The aggregation, arrangement and bonding together of a set of components to form the spindle, the array of microtubules and associated molecules that serves to move duplicated chromosomes apart. (Gene Ontology, GO_0051225)

Genes (74):
- AAAS (aladin WD repeat nucleoporin)
- ABRAXAS1 (abraxas 1, BRCA1 A complex subunit)
- ABRAXAS2 (abraxas 2, BRISC complex subunit)
- ARHGEF10 (Rho guanine nucleotide exchange factor 10)
- AURKB (aurora kinase B)
- BCCIP (BRCA2 and CDKN1A interacting protein)
- BIRC5 (baculoviral IAP repeat containing 5)
- CCDC61 (coiled-coil domain containing 61)
- CCDC66 (coiled-coil domain containing 66)
- CDCA8 (cell division cycle associated 8)
- CEP192 (centrosomal protein 192)
- CEP63 (centrosomal protein 63)
- CHEK2 (checkpoint kinase 2)
- CLASP1 (cytoplasmic linker associated protein 1)
- CLASP2 (cytoplasmic linker associated protein 2)
- CSNK1D (casein kinase 1 delta)
- FLNA (filamin A)
- GOLGA2 (golgin A2)
- HAUS1 (HAUS augmin like complex subunit 1)
- HAUS2 (HAUS augmin like complex subunit 2)
- HAUS3 (HAUS augmin like complex subunit 3)
- HAUS4 (HAUS augmin like complex subunit 4)
- HAUS5 (HAUS augmin like complex subunit 5)
- HAUS6 (HAUS augmin like complex subunit 6)
- HAUS7 (HAUS augmin like complex subunit 7)
- HAUS8 (HAUS augmin like complex subunit 8)
- HDAC3 (histone deacetylase 3)
- INCENP (inner centromere protein)
- INO80 (INO80 complex ATPase subunit)
- KASH5 (KASH domain containing 5)
- KIF11 (kinesin family member 11)
- KIF15 (kinesin family member 15)
- KIF2A (kinesin family member 2A)
- KIF3B (kinesin family member 3B)
- KIFC1 (kinesin family member C1)
- KPNB1 (karyopherin subunit beta 1)
- LSM14A (LSM14A mRNA processing body assembly factor)
- MAP9 (microtubule associated protein 9)
- MAPRE1 (microtubule associated protein RP/EB family member 1)
- MAPRE2 (microtubule associated protein RP/EB family member 2)
- MAPRE3 (microtubule associated protein RP/EB family member 3)
- MISP (mitotic spindle positioning)
- MZT1 (mitotic spindle organizing protein 1)
- NCOR1 (nuclear receptor corepressor 1)
- NEK2 (NIMA related kinase 2)
- NEK6 (NIMA related kinase 6)
- NEK7 (NIMA related kinase 7)
- NUMA1 (nuclear mitotic apparatus protein 1)
- OFD1 (OFD1 centriole and centriolar satellite protein)
- PIBF1 (progesterone immunomodulatory binding factor 1)
- PMEPA1 (prostate transmembrane protein, androgen induced 1)
- PPP2R1A (protein phosphatase 2 scaffold subunit Aalpha)
- PPP2R1B (protein phosphatase 2 scaffold subunit Abeta)
- RAB11A (RAB11A, member RAS oncogene family)
- RANGRF (RAN guanine nucleotide release factor)
- RCC1 (regulator of chromosome condensation 1)
- RHOA (ras homolog family member A)
- RPS3 (ribosomal protein S3)
- SAC3D1 (SAC3 domain containing 1)
- SMC1A (structural maintenance of chromosomes 1A)
- SMC3 (structural maintenance of chromosomes 3)
- SPICE1 (spindle and centriole associated protein 1)
- STAG2 (STAG2 cohesin complex component)
- STARD9 (StAR related lipid transfer domain containing 9)
- TNKS (tankyrase)
- TPX2 (TPX2 microtubule nucleation factor)
- TUBGCP2 (tubulin gamma complex component 2)
- TUBGCP3 (tubulin gamma complex component 3)
- TUBGCP4 (tubulin gamma complex component 4)
- TUBGCP5 (tubulin gamma complex component 5)
- TUBGCP6 (tubulin gamma complex component 6)
- UHRF1 (ubiquitin like with PHD and ring finger domains 1)
- WRAP73 (WD repeat containing, antisense to TP73)
- ZNF207 (zinc finger protein 207)

Link: http://amigo.geneontology.org/amigo/term/GO:0051225
